Organism: Xenopus laevis
Source: Gene Ontology annotations
Aspect: biological process
Evidence codes: ISS sequence or structural similarity

Genes annotated directly (1):
- foxk2.L (forkhead box K2 L homeolog): acts upstream of or within, ISS

Further genes annotated to more specific terms (4):
ctdspl2.L ctdspl2.S foxo1.L gck.L

GO term: regulation of glucose metabolic process
Any process that modulates the rate, frequency or extent of glucose metabolism. Glucose metabolic processes are the chemical reactions and pathways involving glucose, the aldohexose gluco-hexose.
Identifier: GO:0010906
Synonyms: regulation of glucose metabolism
Parent terms: is a regulation of carbohydrate metabolic process; is a regulation of small molecule metabolic process
Regulates: regulates glucose metabolic process
Child terms with annotated genes: regulation of gluconeogenesis (4); positive regulation of glucose metabolic process (4)
